microRNA set: Dual incision in TC-NER
Species: Homo sapiens
Database: miEAA, miRPathDB Reactome mature

microRNAs (4):
hsa-miR-615-3p, hsa-miR-454-3p, hsa-miR-544b, hsa-miR-193b-3p
